CREB3L1 (cAMP responsive element binding protein 3 like 1) (part 2 of 2)
Homo sapiens, GTRD 20.06

Method: at least one ChIP-seq meta-cluster of the factor in the promoter, -1000 to +100 bp from the transcription start site

Bound genes, continued:
KCNC4, KCNC4-DT, KCNH1, KCNH4, KCNIP2, KCNJ4, KCNK1, KCNK5, KCNQ1OT1, KCTD10, KCTD11, KCTD15, KCTD16, KCTD18, KCTD20, KCTD21, KCTD5, KCTD7, KDELR1, KDELR2, KDELR3, KDM1A, KDM2A, KDM3B, KDM4B,
KDM4C, KDM5C, KDM6B, KDSR, KEAP1, KHDRBS1, KHDRBS3, KHK, KHNYN, KIAA0232, KIAA0319L, KIAA1958, KICS2, KIF2A, KIF9, KIFBP, KIFC1, KIFC2, KIN, KLF11, KLF13, KLF16, KLF4, KLHDC3, KLHL12,
KLHL17, KLHL18, KLHL28, KLHL36, KLK15, KLK2, KLRG1, KMT2B, KMT2C, KMT2E, KMT5B, KPNA3, KPNB1, KPNB1-DT, KRR1, KRT10, KRT10-AS1, KSR1, L3HYPDH, LAGE3, LAMP1, LAMTOR2, LAPTM4A, LARP1, LARS1,
LAS1L, LBHD1, LBR, LDLR, LEMD2, LEMD3, LENG9, LEO1, LETM1, LHPP, LHX6, LIG1, LIG3, LIG4, LIMD1, LIN37, LIN7B, LIN7C, LINC00200, LINC00240, LINC00662, LINC00665, LINC00667, LINC00869, LINC00937,
LINC00958, LINC01029, LINC01128, LINC01159, LINC01169, LINC01215, LINC01260, LINC01287, LINC01347, LINC01399, LINC01409, LINC01446, LINC01524, LINC01606, LINC01748, LINC02281, LINC02324, LINC02482, LINC02525, LINC02583, LINC02777, LINC02848, LINC02860, LINC02901, LINC02987,
LINC03011, LINS1, LIPT2, LIPT2-AS1, LITATS1, LIX1L-AS1, LL0XNC01-250H12.3, LLGL1, LMAN1, LMCD1, LMNA, LMO4, LNP1, LOC100287148, LOC100288637, LOC100419928, LOC100420083, LOC100505942, LOC100507250, LOC101927143, LOC101927413, LOC101927657, LOC101927708, LOC101928053, LOC101928087,
LOC101928893, LOC101929609, LOC105369167, LOC105369908, LOC105372244, LOC105372295, LOC105372480, LOC105374524, LOC105376944, LOC105379327, LOC107984948, LOC124900193, LOC124900275, LOC124901355, LOC124902280, LOC124902453, LOC124903852, LOC124904154, LOC124904642, LOC124904669, LOC124906712, LOC729732, LOC791091, LONP2, LPCAT1,
LPIN2, LRAT, LRGUK, LRP11, LRP2BP, LRP5, LRP6, LRRC14, LRRC37A3, LRRC37A5P, LRRC41, LRRC51, LRRC59, LRRC7, LRRC75B, LRRC78P, LRSAM1, LRWD1, LSAMP-AS1, LSM10, LSM14A, LSM5, LTBP3, LTN1, LTV1,
LUC7L, LUC7L2, LYN, LYPD5, LYSMD3, LZTFL1, LZTR1, M6PR, MACC1, MACROD1, MACROH2A1, MAD1L1, MAD2L1, MADCAM1, MAFA, MAFG, MAFG-AS1, MAG, MAGEF1, MAGEH1, MAGIX, MAGOHB, MAIP1, MAJIN, MAK16,
MANBAL, MANEAL, MAOA, MAP2K2, MAP2K5, MAP2K5-DT, MAP3K3, MAP3K5, MAP4, MAP4K4, MAP7, MAP7-AS1, MAPK11, MAPK14, MAPK6, MAPK7, MAPK8IP3, MARCHF5, MARCHF7, MARCHF8, MARS1, MARVELD1, MAST3, MAT2B, MATR3,
MAU2, MAX, MBD4, MBLAC1, MBOAT7, MBTPS1, MCEE, MCFD2, MCM3AP, MCM6, MCM7, MCM8, MCM8-AS1, MCM9, MCMBP, MCOLN1, MCRIP2, MCRS1, MCTS1, MCTS2, MDC1, MDH1B, MDH2, MDP1, MEA1,
MED11, MED14, MED15, MED22, MED24, MED4, MED8, MEF2A, MEF2D, MEGF8, MEGF9, MEIOB, MEST, METAP1D, METTL1, METTL18, METTL21A, METTL23, METTL25, METTL25B, METTL26, METTL2B, MEX3A, MEX3C, MEX3D,
MFAP1, MFN1, MFSD1, MFSD8, MGAT1, MGAT4A, MGME1, MGRN1, MGST3, MHENCR, MIA3, MIB1, MIB2, MICAL2, MICAL3, MICOS10, MICOS10-DT, MICOS13, MICU2, MIDN, MILIP, MIMS1, MINCR, MINDY2, MINDY2-DT,
MINK1, MIOS, MIPEP, MIPEPP3, MIR148A, MIR153-1, MIR2113HG, MIR22HG, MIR320A, MIR3659HG, MIR378A, MIR3912, MIR3928, MIR3936HG, MIR4441, MIR4470, MIR4492, MIR4530, MIR4536-1, MIR4638, MIR4664, MIR4754, MIR5091, MIR5093, MIR5188,
MIR548AL, MIR548AW, MIR567, MIR626, MIR6825, MIR6853, MIR7-3, MIR7-3HG, MIR7976, MIR9-3HG, MIR933, MIRLET7I, MIRLET7IHG, MITF, MKNK1, MKNK2, MKRN1, MKRN2, MKRN3, MLEC, MLF1, MLF1-DT, MLLT1, MLST8, MLXIP,
MMACHC, MMADHC, MMS22L, MNT, MNX1, MOB3C, MOCS1, MOGS, MON2, MORC2, MORF4L1, MORF4L2, MORN1, MPC1, MPDU1, MPDU1-AS1, MPDZ, MPHOSPH10, MPST, MRFAP1L2, MRM3, MRNIP, MRNIP-DT, MRPL1, MRPL12,
MRPL13, MRPL15, MRPL17, MRPL21, MRPL27, MRPL3, MRPL33, MRPL38, MRPL42, MRPL48, MRPL50, MRPL52, MRPL54, MRPL55, MRPL57, MRPS10, MRPS16, MRPS26, MRPS28, MRPS31, MRTO4, MSANTD3, MSL3, MSMP, MSRA,
MTA1, MTBP, MTCH1, MTG1, MTHFD1, MTHFD2, MTM1, MTMR3, MTMR4, MTMR8, MTO1, MVB12A, MXD1, MYADM, MYC, MYDGF, MYEOV, MYH10, MYL6B, MYNN, MYO19, MYO9B, MYSM1, MZT1, MZT2A,
MZT2B, N4BP1, N4BP2L2, NAA20, NAA35, NAA38, NAA50P2, NAA60, NAA80, NABP2, NACC1, NAE1, NAGK, NAGLU, NANP, NAPB, NAPEPLD, NARF, NARF-AS2, NAT1, NAT9, NAV2, NAXE, NBAS, NBN,
NBPF11, NBPF15, NCAPG, NCAPG2, NCBP1, NCBP2, NCBP2AS2, NCBP3, NCDN, NCLN, NCOA3, NCOA4, NCOA5, NCR3LG1, NCSTN, NDC1, NDRG3, NDST2, NDUFA3, NDUFA7, NDUFAF6, NDUFB10, NDUFB9, NDUFS1, NDUFS3,
NDUFV3, NEAT1, NECAP2, NECTIN2, NEDD8, NEDD8-MDP1, NEK2, NEK3, NEK4, NEK7, NELFA, NELFB, NELFE, NEMP2, NEMP2-DT, NEURL2, NFATC2IP, NFE2L2, NFIA, NFIB, NFIX, NFKB2, NFXL1, NGRN, NHSL3,
NIBAN3, NICOL1, NIFK, NIP7, NISCH, NKAIN1, NKAIN4, NKIRAS2, NKRF, NKTR, NKX3-2, NLE1, NLRP1, NLRP11, NLRP4, NMD3, NME1, NME1-NME2, NME2, NME6, NME7, NMRAL1, NMT1, NOC3L, NOC4L,
NOD1, NOL11, NOL6, NOL7, NOL9, NOM1, NOMO2, NOP14, NOP16, NOP53, NOP56, NOP58, NORAD, NOS3, NOSIP, NOXA1, NOXO1, NPAS4, NPAT, NPEPPSP1, NPL, NPM1, NPRL2, NPRL3, NPTN,
NPW, NR1D2, NR3C2, NR4A2, NR6A1, NRAS, NRBP1, NRBP2, NRDE2, NREP, NRIP3, NRIP3-DT, NRL, NSA2, NSD2, NSFL1C, NSMCE1-DT, NSUN3, NSUN5, NSUN5P2, NSUN6, NT5DC2, NT5DC3, NTAN1, NTHL1,
NUB1, NUBP1, NUBP2, NUCB1, NUCB1-AS1, NUCB2, NUDCD1, NUDT16L1, NUFIP2, NUMA1, NUMBL, NUP107, NUP133, NUP153, NUP214, NUP54, NUTF2, NUTM2A-AS1, NXPH1, NYAP1, OCRL, ODC1, ODR4, OFD1, OGDHL,
OGFOD3, OGT, OLA1, OPLAH, OPRL1, OR51B5, ORAI2, ORC3, ORMDL3, OSBP, OSBPL9, OSCAR, OST4, OSTC, OSTM1, OTUD1, OTUD7B, OTULIN, OTULIN-DT, OTX1, P2RY6, P3H3, P3H4, P4HA2, P4HB,
PA2G4, PAAF1, PABPC1, PABPC4, PACC1, PACRG, PAFAH1B1, PAFAH1B2, PAIP1, PAM16, PAMR1, PANK3, PANK4, PAPSS2, PAQR3, PARK7, PARP1, PARVB, PASD1, PASK, PAXBP1, PBRM1, PBX4, PCAT19, PCBD2,
PCBP1-AS1, PCBP2, PCED1B, PCK1, PCLAF, PCM1, PCNP, PCOLCE, PCOLCE-AS1, PCYT1A, PDAP1, PDCD10, PDCD2L, PDCD6IPP2, PDCL, PDE2A, PDE2A-AS1, PDE4A, PDE4C, PDE4DIPP6, PDE6D, PDE7A, PDHA1, PDIA5, PDPR2P,
PDRG1, PDS5A, PDXDC1, PDXDC2P, PDXDC2P-NPIPB14P, PDXK, PEAK1, PELP1, PELP1-DT, PEMT, PER1, PER3, PET117, PEX1, PEX10, PEX12, PEX26, PFAS, PFDN5, PFKFB2, PGBD1, PGD, PGM2L1, PGM3, PGP,
PHACTR2, PHB1, PHC2, PHF12, PHF13, PHF19, PHF23, PHLDB1, PHLPP1, PHPT1, PHRF1, PHYHD1, PHYHIP, PI4KA, PIBF1, PICK1, PIDD1, PIEZO1, PIGG, PIGL, PIGP, PIGQ, PIGU, PIGV, PIGW,
PIM1, PINK1, PIP4K2A, PIP4K2B, PIPOX, PITHD1, PITPNA, PITPNM3, PITRM1, PITX3, PJA2, PKD2, PKP3, PLAA, PLAAT3, PLAG1, PLAGL2, PLBD2, PLCB2, PLCD3, PLCH1, PLD4, PLD6, PLEKHA1, PLEKHA3,
PLEKHA8, PLEKHG4, PLEKHJ1, PLEKHM1, PLIN2, PLK3, PLK4, PLK5, PLPP7, PLSCR3, PMAIP1, PMF1, PMF1-BGLAP, PMPCB, PMS2P4, PNKD, PNMA8A, PNMT, PNN, PNPLA6, PODXL, POFUT1, POFUT2, POFUT3, POGK,
POGLUT2, POLD3, POLDIP2, POLE, POLE4, POLK, POLQ, POLR1B, POLR1C, POLR1G, POLR1H, POLR1HASP, POLR2C, POLR2E, POLR2F-AS1, POLR2H, POLR2J2, POLR2J2-UPK3BL1, POLR2J3-UPK3BL2, POLR2J4, POLR3A, POLR3B, POLR3D, POLRMT, POM121,
POM121C, POMGNT2, PON2, POP1, POP7, POU2F2, POU3F1, POU4F1, PPA1, PPA2, PPAN, PPAN-P2RY11, PPARA, PPAT, PPCDC, PPFIA3, PPIB, PPIH, PPIL2, PPIL4, PPM1D, PPM1F, PPM1H, PPM1M, PPP1CB,
PPP1R12B, PPP1R12C, PPP1R13L, PPP1R26, PPP1R3E, PPP1R42, PPP1R7, PPP2R3B, PPP2R5B, PPP2R5C, PPP3CC, PPP4R3B, PPP4R3B-DT, PPP6C, PRCC, PRDM11, PRDM15, PRDM2, PRDM4, PRDX1, PRECSIT, PRELID1, PRELID2, PRELID3A, PREX1,
PRICKLE1, PRICKLE3, PRIM1, PRKAB1, PRKAB1-AS1, PRKACA, PRKAR2A, PRKAR2A-AS1, PRKAR2B, PRKCH, PRKCI, PRKD2, PRKD3, PRKD3-DT, PRKN, PRKRIP1, PRMT2IP, PRMT9, PRNP, PROCR, PROSER2-AS1, PROSER3, PRPF18, PRPF3, PRPF31,
PRPF38B, PRPF4, PRPF40B, PRPF6, PRPF8, PRPSAP1, PRR12, PRR16, PRRC1, PRSS16, PRSS30P, PSCA, PSG6, PSMA1, PSMB7, PSMC2, PSMC4, PSMD11, PSMD3, PSMD4, PSMD5, PSMD6, PSMD9, PSMG3, PSMG3-AS1,
PSTK, PTBP1, PTCD1, PTDSS2, PTEN, PTK2, PTOV1, PTP4A2, PTPA, PTPMT1, PTPN12, PTPN18, PTPN2, PTPN23, PTPN4, PTPRS, PTRH2, PTRHD1, PUF60, PUM3, PURA, PURB, PURG, PUS7L, PWWP2B,
PWWP3A, PXMP2, PXT1, PYCR2, QARS1, QKI, QRICH1, QSER1, QTGAL, R3HCC1, R3HCC1L, R3HDM1, RAB10, RAB14, RAB18, RAB1A, RAB22A, RAB24, RAB26, RAB29, RAB2A, RAB30, RAB30-DT, RAB31, RAB33B,
RAB33B-AS1, RAB35, RAB35-AS1, RAB3GAP2, RAB4A, RAB4A-AS1, RAB5A, RAB6A, RABAC1, RABEP1, RABGGTA, RABL6, RAC3, RAD1, RAD18, RAD51, RAD51-AS1, RAD51C, RAD51D, RAD54L, RAD9B, RADIL, RAG1, RAI14, RALBP1,
RALGAPA2, RALGDS, RALY, RANBP1, RANBP10, RANBP2, RANBP3, RANBP3-DT, RANBP9, RANGAP1, RAP2C, RAPGEF6, RARA, RARS1, RARS2, RASD2, RASGRF1, RASGRP1, RASGRP3, RASIP1, RASSF1, RAVER1, RAVER2, RBAK, RBAK-RBAKDN,
RBBP9, RBFA, RBL1, RBM25, RBM28, RBM3, RBM39, RBM48, RBM4B, RBM6, RBM8A, RBPJ, RBSN, RC3H1, RC3H1-DT, RC3H2, RCBTB1, RCC1, RCC1L, RCN3, RDH14, RECQL, REPIN1, RER1, RERE,
RESP18, REX1BD, REXO2, RFC1, RFC3, RFC5, RFX1, RFX2, RFX3, RFX7, RFXANK, RGS10, RGS12, RGS19, RHEB, RHOA, RHOG, RHOQ, RHOT2, RHPN1, RHPN2, RIBC1, RIC8A, RICTOR, RIDA,
RIOX2, RLIM, RMC1, RMRP, RN7SKP114, RN7SL181P, RNA5SP174, RNA5SP20, RNA5SP243, RNASE4, RNASEH2C, RNF10, RNF113A, RNF121, RNF130, RNF152, RNF166, RNF167, RNF168, RNF185, RNF19A, RNF207, RNF213, RNF216P1, RNF220,
RNF227, RNF32, RNF32-DT, RNF41, RNF6, RNF7, RNMT, RNPC3, RNPC3-DT, RNU4-1, RNU6-1160P, RNU6-327P, RNU6-431P, RNU6-781P, RNU6ATAC39P, RNU7-124P, RNU7-27P, RNVU1-22, RNVU1-26, RNVU1-27, RNVU1-3, ROBO3, ROCK1, ROCK1P1, RP9,
RPF2, RPGRIP1L, RPL10A, RPL12, RPL17, RPL17-C18orf32, RPL18, RPL21, RPL22, RPL27A, RPL30P5, RPL31, RPL35P5, RPL36, RPL37, RPL37A, RPL37A-DT, RPL7A, RPL8, RPLP2, RPN1, RPP25, RPP38, RPP38-DT, RPP40,
RPRD1B, RPS11, RPS12, RPS14, RPS15, RPS17, RPS19, RPS20, RPS23P10, RPS27, RPS27A, RPS28, RPS3, RPS3A, RPS5, RPS6, RPS6KB2, RPS6KC1, RPS7, RPS8, RPSA, RPUSD1, RPUSD3, RRAGA, RRAS2,
RRBP1, RRM1, RRN3, RRP1, RRP12, RRP15, RRP1B, RRP36, RRP8, RSAD1, RSBN1, RTEL1, RTEL1-TNFRSF6B, RTN3, RTN4R, RTN4RL1, RTRAF, RTTN, RUBCN, RUFY2, RUSF1, RUSF1-DT, RWDD2A, RXRA, RXRB,
S100PBP, S100Z, SACK1G, SACK1H, SAE1, SAMD13, SAMD4B, SAR1B, SAT2, SAXO1, SAXO5, SBNO2, SCAF11, SCAF4, SCAF8, SCAMP2, SCAMP3, SCAMP5, SCAND1, SCAP, SCARB2, SCARNA13, SCARNA16, SCARNA2, SCFD1,
SCFD2, SCMH1, SCMH1-DT, SCML2, SCN4B, SCO1, SCRIB, SCRN3, SCYL1, SCYL3, SDC2, SDF2, SDF4, SDHAF1, SDHAP1, SDHAP2, SDHAP4, SDK1, SEC13, SEC14L1, SEC22A, SEC22B, SEC22C, SEC23A, SEC23A-AS1,
SEC23IP, SEC24A, SEC24C, SEC24D, SEC31A, SEC61B, SEC61G, SEC61G-DT, SEH1L, SEL1L, SEL1L3, SELENOF, SELENOH, SELENOI, SELENOS, SEMA3G, SENP5, SEPHS1P6, SEPTIN1, SEPTIN2, SEPTIN6, SEPTIN7, SEPTIN7-DT, SEPTIN7P13, SEPTIN7P9,
SEPTIN9-DT, SERF2, SERINC5, SERP1, SERPINB6, SERPINI1, SESN1, SETD5, SETMAR, SF1, SF3A1, SF3A2, SF3A3, SF3B1, SF3B2, SF3B3, SF3B5, SF3B6, SFMBT1, SFT2D2, SFTA2, SGF29, SGPL1, SGSM3, SGTA,
SGTB, SH2B1, SH2D2A, SH2D6, SH3BGRL2, SH3GL3, SH3YL1, SHBG, SHISA8, SHLD2, SHLD2P1, SHPK, SHPRH, SHTN1, SIAH2, SIL1, SIPA1L1, SIRAL2, SIRT4, SIRT6, SIVA1, SIX1, SIX5, SKA3, SKIC2,
SKIC3, SKP1, SLBP, SLC10A3, SLC12A2, SLC12A2-DT, SLC12A6, SLC12A7, SLC13A3, SLC15A4, SLC16A3, SLC17A5, SLC1A4, SLC1A5, SLC22A5, SLC24A1, SLC25A10, SLC25A11, SLC25A12, SLC25A15, SLC25A20, SLC25A27, SLC25A32, SLC25A33, SLC25A4,
SLC25A40, SLC25A43, SLC25A45, SLC25A5, SLC25A5-AS1, SLC25A53, SLC25A6, SLC26A2, SLC27A1, SLC27A4, SLC27A5, SLC2A1-DT, SLC2A9, SLC30A5, SLC30A6, SLC30A6-DT, SLC31A2, SLC35A1, SLC35A2, SLC35A3, SLC35B3, SLC35B4, SLC35D4, SLC35E1, SLC36A1,
SLC37A3, SLC38A1, SLC38A12, SLC38A2, SLC38A4-AS1, SLC39A11, SLC39A13, SLC39A14, SLC39A7, SLC39A9, SLC3A2, SLC43A3, SLC44A1, SLC46A1, SLC49A4, SLC4A1AP, SLC4A2, SLC4A8, SLC50A1, SLC52A2, SLC66A2, SLC67A1, SLC75A1, SLC7A6, SLC7A7,
SLC8A2, SLC9A1, SLC9A3-OT1, SLC9A8, SLC9D1, SLCO1A2, SMAD4, SMAD5, SMAP1, SMARCA4, SMARCAD1, SMARCAD1-DT, SMARCAL1, SMARCD1, SMC1A, SMCR8, SMG1P1, SMG5, SMG7, SMG7-AS1, SMIM12, SMIM13, SMIM20, SMIM30, SMNDC1,
SMPD3, SMPD4, SMYD2, SMYD5, SNAI1, SNAP23, SNAP25-AS1, SNAP29, SNAPIN, SNCG, SND1, SNF8, SNHG1, SNHG10, SNHG11, SNHG16, SNHG17, SNHG19, SNHG20, SNHG21, SNHG25, SNHG3, SNHG33, SNHG5, SNHG7,
SNN, SNORA50C, SNORA74B, SNORD104, SNORD12C, SNORD15A, SNORD1C, SNORD25, SNORD26, SNORD35B, SNORD54, SNORD55, SNORD58B, SNORD60, SNRNP35, SNRPB2, SNRPD1, SNX16, SNX17, SNX19, SNX27, SNX3, SNX5, SNX8, SOCS3,
SOCS7, SOD2, SON, SORT1, SOX12, SOX13, SOX18, SOX2-OT, SOX6, SP3, SP8, SP9, SPACA6, SPAG16, SPART, SPATA2, SPATA24, SPC25, SPCS1, SPCS2, SPDL1, SPECC1, SPECC1-DT, SPEG, SPEN,
SPEN-AS1, SPHK2, SPICE1, SPIDR, SPIN2B, SPINT2, SPMIP8, SPO11, SPOP, SPRYD3, SPSB3, SPTLC1, SPTLC2, SQSTM1, SRA1, SRCAP, SRD5A3, SRI, SRM, SRP19, SRP54, SRP68, SRP72, SRPRA, SRPRB,
SRRD, SRRM1, SRRM2, SRRM3, SRRM5, SRRT, SRSF10, SSB, SSBP1, SSBP2, SSC4D, SSR1, SSR2, SSR3, SSRP1, SSU72, SSU72-AS1, SSX1, SSX5, ST3GAL2, ST6GALNAC1, ST7-AS1, ST7-OT4, STAG1, STAG1-DT,
STAG3L3, STAG3L4, STAG3L5P, STAM2, STAP2, STARD7, STAT2, STC2, STEEP1, STIP1, STK10, STK25, STK26, STK38L, STKLD1, STMN3, STOML1, STOX1, STRA6, STRADB, STRBP, STRIP1, STT3A, STT3A-AS1, STX10,
STX18, STX18-AS1, STX1A, STX2, STX4, STX5, STX5-DT, STXBP2, STXBP4, STXBP5, STYXL1, SUCLG1, SUGP1, SUGT1P3, SUGT1P4-STRA6LP, SUGT1P4-STRA6LP-CCDC180, SUPT3H, SUPT5H, SUPT6H, SUPT7L, SURF4, SWAP70, SYMPK, SYNCRIP, SYNGR3,
SYP, SYS1, SYS1-DBNDD2, SYT10, SYT3, SYT5, SYVN1, SZRD1, SZT2, TAB2, TAB3, TADA1, TADA3, TAF12, TAF13, TAF1D, TAF7L, TAF8, TAF9B, TAL1, TAOK1, TARBP2, TARS3, TAS1R1, TASOR,
TASOR2, TATDN1, TBC1D12, TBC1D22A, TBC1D23, TBC1D32, TBC1D8B, TBCCD1, TBCEL, TBK1, TBL1XR1, TBL2, TBL3, TBPL1, TBX18, TBX21, TBX4, TBX6, TBXAS1, TCAIM, TCEA2, TCEAL9, TCEANC2, TCERG1, TCF3,
TCF4, TCTA, TDP1, TEDC2, TEF, TENT2, TERF2, TESK2, TESMIN, TET1, TEX14, TEX19, TEX22, TEX9, TFB2M, TFEB, TFG, TFPT, TGFBR3, TGFBRAP1, TGIF1, TGOLN2, THADA, THAP1, THAP11,
THAP4, THAP7, THAP7-AS1, THBS2, THBS3, THOC1, THOC2, THOC3, THOC5, THRAP3P1, THTPA, THUMPD3-AS1, TIALD, TICAM2, TIGD1, TIGD2, TIGD6, TIGD7, TIMM10B, TIMM21, TIMM22, TIMM29, TIMMDC1, TIMP1, TIPIN,
TJP1, TJP3, TK1, TK2, TKFC, TLCD4, TLCD4-RWDD3, TLN1, TLN2, TM7SF3, TM9SF1, TM9SF3, TM9SF4, TMA16, TMCO1, TMED1, TMED2, TMED3, TMED7, TMED7-TICAM2, TMED9, TMEM101, TMEM107, TMEM109, TMEM109-DT,
TMEM115, TMEM121, TMEM125, TMEM126A, TMEM127, TMEM132D-AS1, TMEM150A, TMEM160, TMEM161B, TMEM161B-DT, TMEM165, TMEM167A, TMEM167B, TMEM167B-DT, TMEM175, TMEM18, TMEM184B, TMEM186, TMEM198, TMEM208, TMEM209, TMEM214, TMEM216, TMEM222, TMEM245,
TMEM258, TMEM263, TMEM263-DT, TMEM268, TMEM33, TMEM39A, TMEM41A, TMEM43, TMEM59, TMEM62, TMEM64, TMEM69, TMEM79, TMEM80, TMEM87A, TMEM87B, TMF1, TMTC3, TNFAIP1, TNFRSF10A-DT, TNFRSF10B-AS1, TNFRSF8, TNIP2, TNK2, TNPO2,
TNS1, TOB2, TOGARAM1, TOLLIP, TOLLIP-DT, TOMM20L, TOMM5, TOMM70, TOP1, TOP1MT, TOP3A, TOR1A, TOR1AIP1, TOR1AIP2, TOR2A, TP53BP2, TPD52, TPD52L2, TPM3, TPP1, TPR, TPRA1, TPRKB, TPRN, TPST1,
TPT1, TPTEP1, TRA2A, TRAF4, TRAF6, TRAF7, TRAK2, TRAM2, TRAM2-AS1, TRAP1, TRAPPC10, TRAPPC12, TRAPPC2, TRAPPC2B, TRAPPC3, TRAPPC5, TRAPPC8, TRCR1, TRIAP1, TRIM16, TRIM24, TRIM27, TRIM32, TRIM4, TRIM41,
TRIM45, TRIM52, TRIM68, TRIM7, TRIP11, TRIP13, TRIP4, TRIP6, TRIQK, TRMO, TRMT1, TRMT2A, TRMT6, TRMU, TROAP, TRPC1, TRPC4AP, TRPM6, TRPM7, TRPV2, TRUB1, TRUB2, TSACC, TSC1, TSC2,
TSC22D1, TSEN34, TSG101, TSLIG2, TSLIG3B, TSN, TSNARE1, TSNAXIP1, TSPAN12, TSPAN13, TSPAN3, TSPO, TSPYL6, TSR2, TSR3, TSSC2, TSSC4, TSSK4, TST, TSTD2, TTBK1, TTC13, TTC21B, TTC22, TTC3,
TTC33, TTC7A, TTI1, TTLL11, TTLL12, TUBA1B, TUBA1C, TUBB2A, TUBB4B, TUBGCP5, TUSC3, TVP23B, TVP23C, TVP23C-CDRT4, TXLNA, TXLNG, TXN, TXN2, TXNDC11, TXNDC5, TXNDC9, TXNL4A, TXNRD1, TYK2, TYW1,
TYW5, U2SURP, U2SURP-AS1, U95743.1, UAP1, UBA1, UBA6, UBA6-DT, UBAC1, UBALD1, UBAP2, UBAP2L, UBC, UBE2D1, UBE2D2, UBE2D3, UBE2F, UBE2F-SCLY, UBE2I, UBE2J1, UBE2O, UBE2Q2, UBE2Q2P13, UBE2S, UBE2V1,
UBE2V2, UBE2Z, UBE3B, UBE3C, UBE4A, UBFD1, UBIAD1, UBL7, UBL7-DT, UBLCP1, UBN2, UBP1, UBQLN4, UBR2, UBXN4, UBXN6, UBXN8, UCK1, UCKL1, UFC1, UFD1, UFD1-AS1, UFL1, UFM1, UFSP2,
UGCG, UGDH, UGDH-AS1, UGGT1, UGT8, UHRF1, UHRF2, UIMC1, ULBP1, ULK3, UNK, UPF3A, UPF3B, UQCC3, UQCC4, UQCC5, UQCRC2, UQCRH, USE1, USO1, USP10, USP22, USP25, USP27X, USP27X-DT,
USP28, USP3, USP32P1, USP34, USP34-DT, USP35, USP36, USP37, USP39, USP47, USP48, USP54, USP9X, USPL1, UTP11, UTP14A, UTP25, UTP3, UTP4, UXT-AS1, VAMP2, VAMP7, VAMP8, VAPA, VARS2,
VASP, Vault-3, VAV2, VCPIP1, VCPKMT, VDAC3, VEZT, VILL, VIPAS39, VIRMA, VIRMA-DT, VMA12, VMP1, VOPP1, VPS13D, VPS29, VPS37B, VPS37C, VPS41, VPS50, VPS51, VPS53, VPS54, VPS9D1, VRK1,
VRTN, VSIG10L, VSIR, VTA1, VTI1B, VTRNA2-1, VWA8, WAC, WASHC2C, WASHC2FP, WASHC4, WASL, WASL-DT, WBP2, WDCP, WDFY2, WDR13, WDR18, WDR24, WDR41, WDR43, WDR53, WDR6, WDR62, WDR73,
WDR77, WDR81, WEE2-AS1, WHR1, WIPI1, WIZ, WNK1, WNT10A, WRAP73, WRNIP1, XBP1, XIST, XNDC1N, XPC, XPNPEP1, XPO6, XPO7, XPOT, XRCC2, XRCC4, XRN1, XRN2, XRRA1, XTBD1, XYLB,
YARS1, YBEY, YIF1A, YIF1B, YIPF2, YIPF3, YIPF5, YIPF6, YJU2, YKT6, YOD1, YPEL1, YPEL3, YPEL5, YTHDF1, YTHDF2, YTHDF3, YWHAG, YY1, Y_RNA, Z93930.2, Z95114.4, ZBED11, ZBED6, ZBED8L,
ZBTB35, ZBTB40, ZBTB9, ZC3H10, ZC3H11A, ZC3H12A, ZC3H12C, ZC3H6, ZC3H7A, ZC3HAV1, ZCCHC14, ZCCHC2, ZCCHC4, ZCCHC7, ZCCHC9, ZDHHC14, ZDHHC16, ZDHHC2, ZFAS1, ZFHX2, ZFP69B, ZFP90, ZFPL1, ZFR, ZFTRAF1,
ZFYVE1, ZFYVE19, ZFYVE21, ZFYVE28, ZGLP1, ZGPAT, ZKSCAN1, ZKSCAN3, ZKSCAN5, ZKSCAN8, ZMAT3, ZMIZ2, ZMPSTE24, ZMYM3, ZNF112, ZNF12, ZNF121, ZNF133, ZNF136, ZNF140, ZNF142, ZNF146, ZNF148, ZNF155, ZNF16,
ZNF165, ZNF169, ZNF174, ZNF180, ZNF184, ZNF189, ZNF2, ZNF200, ZNF202, ZNF207, ZNF211, ZNF212, ZNF213, ZNF213-AS1, ZNF219, ZNF22-AS1, ZNF224, ZNF225, ZNF225-AS1, ZNF227, ZNF229, ZNF230, ZNF230-DT, ZNF235, ZNF239,
ZNF251, ZNF252P, ZNF253, ZNF254, ZNF26, ZNF263, ZNF268, ZNF271P, ZNF274, ZNF276, ZNF277, ZNF280B, ZNF280C, ZNF280D, ZNF283, ZNF286A, ZNF286B, ZNF292, ZNF3, ZNF317, ZNF329, ZNF331, ZNF337, ZNF337-AS1, ZNF33A,
ZNF341-AS1, ZNF346, ZNF354A, ZNF354B, ZNF37A, ZNF383, ZNF394, ZNF397, ZNF408, ZNF414, ZNF417, ZNF418, ZNF419, ZNF420, ZNF432, ZNF449, ZNF460, ZNF48, ZNF485, ZNF490, ZNF496, ZNF500, ZNF507, ZNF510, ZNF514,
ZNF517, ZNF519, ZNF526, ZNF527, ZNF529, ZNF529-AS1, ZNF530, ZNF547, ZNF548, ZNF550, ZNF552, ZNF554, ZNF557, ZNF560, ZNF561, ZNF561-AS1, ZNF565, ZNF56P, ZNF576, ZNF580, ZNF581, ZNF582, ZNF582-DT, ZNF585B, ZNF586,
ZNF587, ZNF587B, ZNF589, ZNF593, ZNF596, ZNF598, ZNF599, ZNF609, ZNF619, ZNF621, ZNF623, ZNF624, ZNF629, ZNF653, ZNF654, ZNF658, ZNF669, ZNF684, ZNF687, ZNF692, ZNF692-DT, ZNF696, ZNF697, ZNF7, ZNF70,
ZNF713, ZNF717, ZNF721, ZNF746, ZNF749, ZNF75A, ZNF75D, ZNF76, ZNF766, ZNF768, ZNF771, ZNF775, ZNF787, ZNF805, ZNF821, ZNF830, ZNF837, ZNF84, ZNF84-DT, ZNF841, ZNF850, ZNF850-DT, ZNF862, ZNF892, ZNFX1,
ZNHIT2, ZNHIT3, ZNHIT6, ZRANB2, ZRANB2-DT, ZRANB3, ZRSR2, ZSCAN12, ZSCAN18, ZSCAN20, ZSCAN25, ZSCAN26, ZSCAN30, ZSCAN32, ZSCAN5A, ZSCAN5A-AS1, ZSWIM8, ZSWIM9, ZZZ3
